GO term: maintenance of Golgi location
Species: Gallus gallus
Database: Gene Ontology annotations
Description: Any process in which the Golgi is maintained in a specific location within a cell and prevented from moving elsewhere.
Identifier: GO:0051684
Synonyms: maintenance of Golgi apparatus localization; maintenance of Golgi body localization
Parent terms: is a Golgi localization; is a maintenance of organelle location
Aspect: biological process
Evidence codes: IBA biological aspect of ancestor; IEA electronic annotation

Genes annotated directly (3):
- ARHGAP21 (Rho GTPase activating protein 21): involved in, IEA
- TBCCD1 (TBCC domain containing 1): involved in, IBA; IEA
- UVRAG (UV radiation resistance associated): involved in, IEA
